Organism: Drosophila melanogaster
Source: TFLink, small- and large-scale evidence

Targets (2):
- Rtnl1 (Reticulon-like1)
- Rtnl1-RD

Transcription factor: Asciz (ASCIZ zinc finger protein)
